Gene list: dry eyes
Species: Mus musculus (genes given as human orthologs)
Database: Harmonizome dataset MPO Gene-Phenotype Associations
Link: http://www.informatics.jax.org/searches/Phat.cgi?id=MP:0001337
Set type: phenotype
Association: gene-phenotype associations from phenotyping studies of knockout mice
Measurement: association by various assays depending on phenotype

Genes (7):
- SOAT1 (sterol O-acyltransferase 1)
- GFRA2 (GDNF family receptor alpha 2)
- TRAF3IP2 (TRAF3 interacting protein 2)
- CTNNB1 (catenin beta 1)
- PLTP (phospholipid transfer protein)
- CHD7 (chromodomain helicase DNA binding protein 7)
- NRTN (neurturin)
